sarcoplasmic reticulum membrane
Danio rerio, Gene Ontology annotations

The lipid bilayer surrounding the sarcoplasmic reticulum.

Identifier: GO:0033017
Parent terms: is a endoplasmic reticulum membrane; is a bounding membrane of organelle; part of sarcoplasmic reticulum
Child terms with annotated genes: junctional sarcoplasmic reticulum membrane (1)
Aspect: cellular component
Evidence codes: EXP inferred from experiment; IBA biological aspect of ancestor; IEA electronic annotation; ISS sequence or structural similarity

Genes annotated directly (8):
- atp2a2a (ATPase sarcoplasmic/endoplasmic reticulum Ca2+ transporting 2a): located in, ISS; IEA
- klhl41a (kelch like family member 41a): is active in, IBA | located in, ISS; IEA
- klhl41b (kelch like family member 41b): is active in, IBA | located in, ISS; IEA
- pkd2 (polycystic kidney disease 2): located in, EXP PMID:23376035; IEA
- reep5 (receptor accessory protein 5): located in, ISS; IEA
- ryr1b (ryanodine receptor 1b (skeletal)): is active in, IBA | located in, IEA
- slc30a7 (solute carrier family 30 member 7): located in, ISS
- tmem38a (transmembrane protein 38A): is active in, IBA | located in, ISS; IEA

Genes annotated directly: located in, IEA (14):
atp2a1l, atp2a2b, atp2a3, pln1, pln2, ryr1a, ryr2a, ryr2b, ryr3, si:ch211-266g18.10, si:dkey-28b4.8, srla, srlb, trdn
